# EPITHELIUM NODE1413

Organism: Homo sapiens
Source: SignatureDB (Staudt laboratory)

Genes (10):
- ALDH1B1
- ATL2
- CAMK2D
- CDC5L
- MEFV
- MYH9
- PNO1
- SNW1
- SPN
- ZNF835
